# regulation of camp-dependent protein kinase activity

Organism: Homo sapiens
Source: Harmonizome dataset GO Biological Process Annotations 2015
Set type: biological process

Any process that modulates the frequency, rate or extent of cAMP-dependent protein kinase activity. (Gene Ontology, GO_2000479)

Genes (13):
- ADIPOQ (adiponectin, C1Q and collagen domain containing)
- ATP2B4 (ATPase plasma membrane Ca2+ transporting 4)
- NPFFR2 (neuropeptide FF receptor 2)
- PKIA (cAMP-dependent protein kinase inhibitor alpha)
- PKIB (cAMP-dependent protein kinase inhibitor beta)
- PKIG (cAMP-dependent protein kinase inhibitor gamma)
- PRKAR1A (protein kinase cAMP-dependent type I regulatory subunit alpha)
- PRKAR1B (protein kinase cAMP-dependent type I regulatory subunit beta)
- PRKAR2A (protein kinase cAMP-dependent type II regulatory subunit alpha)
- PRKAR2B (protein kinase cAMP-dependent type II regulatory subunit beta)
- RAPGEF2 (Rap guanine nucleotide exchange factor 2)
- SESN2 (sestrin 2)
- SIRT1 (sirtuin 1)

Link: http://amigo.geneontology.org/amigo/term/GO:2000479
